# Heart-L1-Cardiomyocyte

Organism: Homo sapiens
Source: Enrichr library Azimuth 2023
Set type: marker genes of a cell type
Resource: https://azimuth.hubmapconsortium.org/

Genes (9):
MLIP, SGCD, FGF12, RBM20, MYBPC3, TTN, FHL2, TECRL, ANKRD1
